# hereditary spastic paraplegia 17

Organism: Drosophila melanogaster
Source: Alliance of Genome Resources disease annotations
Evidence codes: IEA electronic annotation

A hereditary spastic paraplegia that has material basis in mutation in the BSCL2 gene on chromosome 11q12.

Associated genes (1):
- Seipin (seipin): implicated via orthology, IEA based on BSCL2 (Hsa)

Identifier: DOID:0110770
Synonyms: autosomal dominant spastic paraplegia 17; autosomal dominant spastic paraplegia type 17; Silver spastic paraplegia syndrome; Silver syndrome; spastic paraplegia 17; spastic paraplegia-amyotrophy of hands and feet
Parent terms: is a autosomal dominant disease; is a hereditary spastic paraplegia
